Gene list: LINC02565
Species: Homo sapiens
Database: Enrichr library lncHUB lncRNA Co-Expression
Set type: genes whose expression correlates most with the named gene across public RNA-seq samples
Resource: https://amp.pharm.mssm.edu/lnchub/

Genes (100):
- A1BG (alpha-1-B glycoprotein)
- A1CF (APOBEC1 complementation factor)
- AADAC (arylacetamide deacetylase)
- ABCB11 (ATP binding cassette subfamily B member 11)
- ABCC2 (ATP binding cassette subfamily C member 2)
- ABCG5 (ATP binding cassette subfamily G member 5)
- ADCY10 (adenylate cyclase 10)
- ADH6 (alcohol dehydrogenase 6 (class V))
- AGMO (alkylglycerol monooxygenase)
- AHSG (alpha 2-HS glycoprotein)
- AKR1C4 (aldo-keto reductase family 1 member C4)
- ALB (albumin)
- AMBP (alpha-1-microglobulin/bikunin precursor)
- ANG (angiogenin)
- ANGPTL3 (angiopoietin like 3)
- APCS (amyloid P component, serum)
- APOA2 (apolipoprotein A2)
- APOB (apolipoprotein B)
- APOC1 (apolipoprotein C1)
- APOC2 (apolipoprotein C2)
- APOC4 (apolipoprotein C4)
- APOC4-APOC2 (APOC4-APOC2 readthrough (NMD candidate))
- APOH (apolipoprotein H)
- APOM (apolipoprotein M)
- AQP9 (aquaporin 9)
- ASGR1 (asialoglycoprotein receptor 1)
- ASGR2 (asialoglycoprotein receptor 2)
- C4BPB (complement component 4 binding protein beta)
- C8A (complement C8 alpha chain)
- C8G (complement C8 gamma chain)
- CA5A (carbonic anhydrase 5A)
- CCL16 (C-C motif chemokine ligand 16)
- CFHR1 (complement factor H related 1)
- CFHR2 (complement factor H related 2)
- CHST13 (carbohydrate sulfotransferase 13)
- CPB2 (carboxypeptidase B2)
- CPN2 (carboxypeptidase N subunit 2)
- CYP2D6 (cytochrome P450 family 2 subfamily D member 6 (gene/pseudogene))
- F11 (coagulation factor XI)
- F12 (coagulation factor XII)
- F13B (coagulation factor XIII B chain)
- F2 (coagulation factor II, thrombin)
- F5 (coagulation factor V)
- F7 (coagulation factor VII)
- FMO5 (flavin containing dimethylaniline monoxygenase 5)
- FUOM (fucose mutarotase)
- G6PC1 (glucose-6-phosphatase catalytic subunit 1)
- GAMT (guanidinoacetate N-methyltransferase)
- GCKR (glucokinase regulator)
- GJB1 (gap junction protein beta 1)
- GLYCTK (glycerate kinase)
- GOLT1A (golgi transport 1A)
- HAAO (3-hydroxyanthranilate 3,4-dioxygenase)
- HAO1 (hydroxyacid oxidase 1)
- HCN3 (hyperpolarization activated cyclic nucleotide gated potassium channel 3)
- HJV (hemojuvelin BMP co-receptor)
- HSD11B1 (hydroxysteroid 11-beta dehydrogenase 1)
- IGFBP1 (insulin like growth factor binding protein 1)
- ITIH1 (inter-alpha-trypsin inhibitor heavy chain 1)
- ITIH2 (inter-alpha-trypsin inhibitor heavy chain 2)
- ITIH3 (inter-alpha-trypsin inhibitor heavy chain 3)
- ITIH4 (inter-alpha-trypsin inhibitor heavy chain 4)
- LEAP2 (liver enriched antimicrobial peptide 2)
- MASP2 (MBL associated serine protease 2)
- MAT1A (methionine adenosyltransferase 1A)
- MLXIPL (MLX interacting protein like)
- MST1 (macrophage stimulating 1)
- MTTP (microsomal triglyceride transfer protein)
- NR0B2 (nuclear receptor subfamily 0 group B member 2)
- NR1I3 (nuclear receptor subfamily 1 group I member 3)
- ONECUT2 (one cut homeobox 2)
- OSGIN1 (oxidative stress induced growth inhibitor 1)
- PAQR9 (progestin and adipoQ receptor family member 9)
- PECR (peroxisomal trans-2-enoyl-CoA reductase)
- PIPOX (pipecolic acid and sarcosine oxidase)
- PKLR (pyruvate kinase L/R)
- PLA2G12B (phospholipase A2 group XIIB)
- PLG (plasminogen)
- PROC (protein C, inactivator of coagulation factors Va and VIIIa)
- RBP4 (retinol binding protein 4)
- SEC16B (SEC16 homolog B, endoplasmic reticulum export factor)
- SERPINA10 (serpin family A member 10)
- SERPINA4 (serpin family A member 4)
- SERPINC1 (serpin family C member 1)
- SERPIND1 (serpin family D member 1)
- SERPINF2 (serpin family F member 2)
- SLC13A5 (solute carrier family 13 member 5)
- SLC22A25 (solute carrier family 22 member 25)
- SLC22A9 (solute carrier family 22 member 9)
- SLC2A2 (solute carrier family 2 member 2)
- SLC30A10 (solute carrier family 30 member 10)
- SLC38A3 (solute carrier family 38 member 3)
- SLCO1B1 (solute carrier organic anion transporter family member 1B1)
- SMLR1 (small leucine rich protein 1)
- TFR2 (transferrin receptor 2)
- THPO (thrombopoietin)
- TTPA (alpha tocopherol transfer protein)
- UGT2B10 (UDP glucuronosyltransferase family 2 member B10)
- UGT2B15 (UDP glucuronosyltransferase family 2 member B15)
- UPB1 (beta-ureidopropionase 1)
